retinitis pigmentosa 90
Xenopus tropicalis, Alliance of Genome Resources disease annotations

A retinitis pigmentosa characterized by onset in the first decade of life of night blindness that has material basis in homozygous or compound heterozygous mutation in the IDH3A gene on chromosome 15q25.1.

Identifier: DOID:0112147
Synonyms: IDH3A-RELATED CONDITION; RP90
Parent terms: is a autosomal recessive disease; is a retinitis pigmentosa
Evidence codes: IEA electronic annotation

Associated genes (1):
- idh3a (isocitrate dehydrogenase (NAD(+)) 3 alpha): implicated via orthology, IEA based on IDH3A (Hsa)
